# mitochondrial translation

Organism: Drosophila melanogaster
Source: Gene Ontology annotations
Aspect: biological process
Evidence codes: IBA biological aspect of ancestor; IC inferred by curator; IEA electronic annotation; ISM sequence model; ISS sequence or structural similarity; TAS traceable author statement

The chemical reactions and pathways resulting in the formation of a protein in a mitochondrion. This is a ribosome-mediated process in which the information in messenger RNA (mRNA) is used to specify the sequence of amino acids in the protein; the mitochondrion has its own ribosomes and transfer RNAs, and uses a genetic code that differs from the nuclear code.

Genes annotated directly (101):
- bonsai (bonsai): involved in, TAS PMID:17927810; ISS PMID:11402041
- CG12848 (uncharacterized protein): involved in, IEA
- CG4679 (uncharacterized protein): involved in, IEA; ISS; IBA
- CRIF (CR6-interacting factor): involved in, ISS
- mIF2 (mitochondrial translation initiation factor 2): involved in, ISS
- mRpL1 (mitochondrial ribosomal protein L1): involved in, TAS PMID:17927810
- mRpL10 (mitochondrial ribosomal protein L10): involved in, TAS PMID:17927810
- mRpL11 (mitochondrial ribosomal protein L11): involved in, TAS PMID:17927810
- mRpL12 (mitochondrial ribosomal protein L12): involved in, TAS PMID:17927810
- mRpL13 (mitochondrial ribosomal protein L13): involved in, TAS PMID:17927810
- mRpL14 (mitochondrial ribosomal protein L14): involved in, TAS PMID:17927810
- mRpL15 (mitochondrial ribosomal protein L15): involved in, TAS PMID:17927810
- mRpL16 (mitochondrial ribosomal protein L16): involved in, TAS PMID:17927810; ISS; IBA
- mRpL17 (mitochondrial ribosomal protein L17): involved in, TAS PMID:17927810; IBA
- mRpL18 (mitochondrial ribosomal protein L18): involved in, TAS PMID:17927810
- mRpL19 (mitochondrial ribosomal protein L19): involved in, TAS PMID:17927810
- mRpL2 (mitochondrial ribosomal protein L2): involved in, TAS PMID:17927810; ISS; IBA
- mRpL20 (mitochondrial ribosomal protein L20): involved in, TAS PMID:17927810
- mRpL21 (mitochondrial ribosomal protein L21): involved in, IC; TAS PMID:17927810; IBA
- mRpL22 (mitochondrial ribosomal protein L22): involved in, TAS PMID:17927810
- mRpL23 (mitochondrial ribosomal protein L23): involved in, TAS PMID:17927810; IBA
- mRpL24 (mitochondrial ribosomal protein L24): involved in, TAS PMID:17927810
- mRpL27 (mitochondrial ribosomal protein L27): involved in, TAS PMID:17927810
- mRpL28 (mitochondrial ribosomal protein L28): involved in, IC; TAS PMID:17927810
- mRpL3 (mitochondrial ribosomal protein L3): involved in, TAS PMID:17927810
- mRpL30 (mitochondrial ribosomal protein L30): involved in, TAS PMID:17927810
- mRpL32 (mitochondrial ribosomal protein L32): involved in, TAS PMID:17927810; IBA
- mRpL33 (mitochondrial ribosomal protein L33): involved in, TAS PMID:17927810
- mRpL34 (mitochondrial ribosomal protein L34): involved in, IC; TAS PMID:17927810
- mRpL35 (mitochondrial ribosomal protein L35): involved in, TAS PMID:17927810
- mRpL36 (mitochondrial ribosomal protein L36): involved in, TAS PMID:17927810; ISS
- mRpL37 (mitochondrial ribosomal protein L37): involved in, TAS PMID:17927810
- mRpL38 (mitochondrial ribosomal protein L38): involved in, TAS PMID:17927810
- mRpL39 (mitochondrial ribosomal protein L39): involved in, TAS PMID:17927810
- mRpL4 (mitochondrial ribosomal protein L4): involved in, TAS PMID:17927810
- mRpL40 (mitochondrial ribosomal protein L40): involved in, TAS PMID:17927810
- mRpL41 (mitochondrial ribosomal protein L41): involved in, TAS PMID:17927810
- mRpL42 (mitochondrial ribosomal protein L42): involved in, TAS PMID:17927810
- mRpL43 (mitochondrial ribosomal protein L43): involved in, TAS PMID:17927810; IEA; IBA
- mRpL44 (mitochondrial ribosomal protein L44): involved in, TAS PMID:17927810
- mRpL45 (mitochondrial ribosomal protein L45): involved in, TAS PMID:17927810
- mRpL46 (mitochondrial ribosomal protein L46): involved in, TAS PMID:17927810
- mRpL47 (mitochondrial ribosomal protein L47): involved in, TAS PMID:17927810; ISS; IBA
- mRpL48 (mitochondrial ribosomal protein L48): involved in, TAS PMID:17927810; IBA
- mRpL49 (mitochondrial ribosomal protein L49): involved in, TAS PMID:17927810
- mRpL50 (mitochondrial ribosomal protein L50): involved in, TAS PMID:17927810
- mRpL51 (mitochondrial ribosomal protein L51): involved in, TAS PMID:17927810; ISS PMID:11402041
- mRpL52 (mitochondrial ribosomal protein L52): involved in, TAS PMID:17927810; IEA
- mRpL53 (mitochondrial ribosomal protein L53): involved in, TAS PMID:17927810
- mRpL54 (mitochondrial ribosomal protein L54): involved in, TAS PMID:17927810
- mRpL55 (mitochondrial ribosomal protein L55): involved in, TAS PMID:17927810
- mRpL9 (mitochondrial ribosomal protein L9): involved in, TAS PMID:17927810; IBA
- mRpS10 (mitochondrial ribosomal protein S10): involved in, TAS PMID:17927810
- mRpS11 (mitochondrial ribosomal protein S11): involved in, TAS PMID:17927810; ISS PMID:11402041
- mRpS14 (mitochondrial ribosomal protein S14): involved in, TAS PMID:17927810; IBA
- mRpS16 (mitochondrial ribosomal protein S16): involved in, TAS PMID:17927810; ISS PMID:11402041
- mRpS17 (mitochondrial ribosomal protein S17): involved in, TAS PMID:17927810; ISS PMID:11402041
- mRpS18A (mitochondrial ribosomal protein S18A): involved in, TAS PMID:17927810; ISS PMID:11402041
- mRpS18B (mitochondrial ribosomal protein S18B): involved in, TAS PMID:17927810; IEA; ISS PMID:11402041
- mRpS18C (mitochondrial ribosomal protein S18C): involved in, TAS PMID:17927810
- mRpS2 (mitochondrial ribosomal protein S2): involved in, TAS PMID:17927810; ISS PMID:11402041
- mRpS21 (mitochondrial ribosomal protein S21): involved in, TAS PMID:17927810
- mRpS22 (mitochondrial ribosomal protein S22): involved in, TAS PMID:17927810
- mRpS23 (mitochondrial ribosomal protein S23): involved in, TAS PMID:17927810
- mRpS24 (mitochondrial ribosomal protein S24): involved in, TAS PMID:17927810; ISS
- mRpS25 (mitochondrial ribosomal protein S25): involved in, TAS PMID:17927810; IBA
- mRpS26 (mitochondrial ribosomal protein S26): involved in, TAS PMID:17927810
- mRpS28 (mitochondrial ribosomal protein S28): involved in, TAS PMID:17927810; ISS; IBA
- mRpS29 (mitochondrial ribosomal protein S29): involved in, TAS PMID:17927810
- mRpS30 (mitochondrial ribosomal protein S30): involved in, TAS PMID:17927810
- mRpS31 (mitochondrial ribosomal protein S31): involved in, TAS PMID:17927810
- mRpS33 (mitochondrial ribosomal protein S33): involved in, TAS PMID:17927810
- mRpS34 (mitochondrial ribosomal protein S34): involved in, TAS PMID:17927810; ISS; IBA
- mRpS35 (mitochondrial ribosomal protein S35): involved in, TAS PMID:17927810; IEA
- mRpS5 (mitochondrial ribosomal protein S5): involved in, TAS PMID:17927810
- mRpS6 (mitochondrial ribosomal protein S6): involved in, TAS PMID:17927810; ISS PMID:11402041
- mRpS7 (mitochondrial ribosomal protein S7): involved in, TAS PMID:17927810; ISS
- mRpS9 (mitochondrial ribosomal protein S9): involved in, TAS PMID:17927810
- mRRF1 (mitochondrial ribosome recycling factor 1): involved in, ISS
- mt:lrRNA (mitochondrial large ribosomal RNA): involved in, IC PMID:23300484
- mt:srRNA (mitochondrial small ribosomal RNA): involved in, ISM PMID:1455227
- mt:tRNA:Ala-TGC (mitochondrial transfer RNA:Alanine-TGC): involved in, ISM PMID:35789696
- mt:tRNA:Asp-GTC (mitochondrial transfer RNA:Aspartic acid-GTC): involved in, ISM PMID:35789696
- mt:tRNA:Cys-GCA (mitochondrial transfer RNA:Cysteine-GCA): involved in, ISM PMID:35789696
- mt:tRNA:Gln-TTG (mitochondrial transfer RNA:Glutamine-TTG): involved in, ISM PMID:35789696
- mt:tRNA:Glu-TTC (mitochondrial transfer RNA:Glutamic acid-TTC): involved in, ISM PMID:35789696
- mt:tRNA:Gly-TCC (mitochondrial transfer RNA:Glycine-TCC): involved in, ISM PMID:35789696
- mt:tRNA:His-GTG (mitochondrial transfer RNA:Histidine-GTG): involved in, ISM PMID:35789696
- mt:tRNA:Ile-GAT (mitochondrial transfer RNA:Isoleucine-GAT): involved in, ISM PMID:35789696
- mt:tRNA:Leu-TAA (mitochondrial transfer RNA:Leucine-TAA): involved in, ISM PMID:35789696
- mt:tRNA:Leu-TAG (mitochondrial transfer RNA:Leucine-TAG): involved in, ISM PMID:35789696
- mt:tRNA:Lys-CTT (mitochondrial transfer RNA:Lysine-CTT): involved in, ISM PMID:35789696
- mt:tRNA:Met-CAT (mitochondrial transfer RNA:Methionine-CAT): involved in, ISM PMID:35789696
- mt:tRNA:Phe-GAA (mitochondrial transfer RNA:Phenylalanine-GAA): involved in, ISM PMID:35789696
- mt:tRNA:Ser-GCT (mitochondrial transfer RNA:Serine-GCT): involved in, ISM PMID:35789696
- mt:tRNA:Ser-TGA (mitochondrial transfer RNA:Serine-TGA): involved in, ISM PMID:35789696
- mt:tRNA:Thr-TGT (mitochondrial transfer RNA:Threonine-TGT): involved in, ISM PMID:35789696
- mt:tRNA:Trp-TCA (mitochondrial transfer RNA:Tryptophan-TCA): involved in, ISM PMID:35789696
- mt:tRNA:Tyr-GTA (mitochondrial transfer RNA:Tyrosine-GTA): involved in, ISM PMID:35789696
- mt:tRNA:Val-TAC (mitochondrial transfer RNA:Valine-TAC): involved in, ISM PMID:35789696
- tko (technical knockout): involved in, TAS PMID:17927810; ISS PMID:11402041

Genes annotated directly: involved in, IBA (4):
- ArgRS-m (Arginyl-tRNA synthetase, mitochondrial)
- HisRS (Histidyl-tRNA synthetase)
- IleRS-m (Isoleucyl-tRNA synthetase, mitochondrial)
- LeuRS-m (Leucyl-tRNA synthetase, mitochondrial)

Genes annotated directly: involved in, ISS; IBA; IEA (4):
GatA, GatB, GatC, mRRF2

Further genes annotated to more specific terms (15):
- AsnRS-m (Asparaginyl-tRNA synthetase, mitochondrial)
- CG30100 (uncharacterized protein)
- CG4884 (uncharacterized protein)
- CG6094 (uncharacterized protein)
- GlyRS (Glycyl-tRNA synthetase)
- mEFG1 (mitochondrial translation elongation factor G 1)
- mEFTs (mitochondrial translation elongation factor Ts)
- mEFTu1 (mitochondrial translation elongation factor Tu 1)
- mEFTu2 (mitochondrial translation elongation factor Tu 2)
- mIF3 (mitochondrial translation initiation factor 3)
- mRF1 (mitochondrial translation release factor 1)
- SerRS-m (Seryl-tRNA synthetase, mitochondrial)
- Slimp (Seryl-tRNA synthetase-like insect mitochondrial protein)
- TrpRS-m (Tryptophanyl-tRNA synthetase, mitochondrial)
- TyrRS-m (Tyrosyl-tRNA synthetase, mitochondrial)

Identifier: GO:0032543
Synonyms: mitochondrial protein anabolism; mitochondrial protein biosynthesis; mitochondrial protein formation; mitochondrial protein synthesis; mitochondrial protein translation
Parent terms: is a translation; part of mitochondrial gene expression
Child terms with annotated genes: mitochondrial translational initiation (2); mitochondrial translational elongation (7); mitochondrial translational termination (3); tRNA aminoacylation for mitochondrial protein translation (6)
